Organism: Homo sapiens
Source: ChEA3 tissue library, endocrine glands
Content: genes co-expressed with the factor in samples of this tissue

Co-expressed genes (300):
SH2D3A, STPG1, FAM110D, CCDC150, SLC35E3, CCR4, NIM1K, C3orf62, MMACHC, RP11-515E23.1, GPALPP1, ANKS1B, RP11-324H7.1, TRIM73, ACTR3B, NPM1P40, ZNF26, ZNF665, TAMM41, RP11-570L14.1, ROCK1P1, AMER3, RP11-331G2.6, GNRHR2, HERC2P8,
HERC2P5, PPM1K, AC129778.2, INPP5B, PDZD7, GABPB2, CYP4F8, CYP2B6, MLANA, CRYBB2P1, AL354828.2, NLRP12, TMEM156, FAM221A, SHOX, CCL5, LRRC69, PCLAF, ZNF556, C10orf67, GPM6A, ZBTB8B, CHAF1B, FBXO48, RP11-628J14.1,
CFAP74, RP11-24B13.2, ZNF66, WDR12, MATK, RP11-484L7.1, AC006335.11, FAM227A, FAM153CP, ZNF397, TMEM150B, TMEM130, LRRC28, HSD17B13, RP11-346I3.2, CCDC74BP1, KLHL6, CD33, OR51E2, RP11-38O23.4, PPM1N, SAG, DSTNP2, TEDDM1, TNFRSF17,
PEAK3, RP11-229P13.2, CDNF, DNMT3A, PLAG1, PRND, GBP1P1, BEND2, RP11-111M22.2, CTD-2026D20.3, CTD-2521M24.4, LIN28A, CPLX4, CMC2, ZNF793, SLC25A45, CLDN11, HNRNPA1P54, CATSPERG, CRTAM, MRPS17P1, SPIB, SCIN, PSMG4, RASGEF1B,
HSPD1P6, RP11-333E13.4, SLC7A13, RP1-217P22.2, RPL15P2, METTL2A, RP5-928E24.4, SPAG16, KLLN, BRF2, XKR4, RNF152, AC136289.1, GSDMA, CTD-2568A17.1, HEPACAM, VRK3, GFOD1, RBM22P2, DLEU1, CORO2A, CD3G, RPSAP36, IGHVII-30-43, FUT2,
C2orf68, RP5-1000K24.2, PRRT2, HYPK, RP11-722G7.1, ZNF382, ALDH16A1, ASB18, TMEM17, GBP6, MYADML, SERPINA10, ZNF302, KCNB1, ZNF37BP, AGXT, MIX23, PRXL2C, SPN, RPS6KA5, RPL37P2, ZNF19, ATCAY, PTGIR, C12orf60,
MIR9-1HG, BUB3, SPAAR, SLC60A1, DPP6, SETD6, FBXO27, RP11-378G13.2, RP11-669B18.1, NCALD, C5orf63, MPLKIP, TBCCD1, KAT7, AKIP1, AC006509.7, HS3ST1, RP11-286N22.8, USP9YP3, NPM1P27, GIPR, TBXA2R, DCDC1, ANKRD62, POLN,
NEUROD2, SCRG1, TZMP1, ZNG1C, ZNF169, NIPAL2, SLCO1A2, RGMA, PABIR3, LCMT2, LGALS9C, MARCKSL1P2, FAM221B, ALOX12P2, CLEC3A, IFI27, CSTL1, RP11-15G8.1, MTCO3P12, RP11-597D13.7, PCDHB13, ITGB3BP, MTCYBP18, CHST12, AC004953.1,
SPG7, SH2D1B, RP11-58K22.2, TMEM120B, RP11-153I24.5, AC092610.12, BTN3A2, ZNF726, NEUROD1, ZNF3, PPIL6, TMEM52, H2BC26, PACRG, LPAR4, RBMXP2, DECR2, SPAG11B, ZNF284, RNF222, RP11-428O23.1, PIGBOS1, OR1N2, RP11-718B12.1, SUMO2P3,
CH17-8C20.4, AC004158.1, RPS11P1, ANKRD1, HNRNPUP1, SCYL3, HRG, RP11-104C4.6, ZNF74, DNAJC18, RP11-157L3.11, DEPDC4, FAM161A, PHACTR1, BRDT, RNFT1, GRM6, AC011380.8, IDO2, TRIM31, TNFSF13B, TRPM8, RP11-87C12.2, NDUFA2, GLYAT,
ZNF8, RPP14, SEM1, TIMD4, C6orf132, NMD3, GPX1P2, PTGR3, NPM1P34, ICA1L, KCNJ3, SPAG8, TTC39C, CHRDL2, BRMS1, MPP4, RP11-846F4.6, DLX6, SYCP3, GP2, RP11-815N9.2, CHCHD2P9, SFT2D3, METTL16, SPATA2P1,
RP11-804M7.1, SSH1, TCF21, RP11-777J24.1, XKR9, TMEM145, CTD-2290C23.1, CDC42P6, PTK6, COA8, MOV10L1, SLC25A48, PTPN5, RP11-544A12.5, ZNF595, ASZ1, NOVA1, CLEC7A, LCTL, CTD-2331H12.8, SIX3, OR1AB1P, ZNF716, A1BG, PARP11

Transcription factor: ZNF320 (zinc finger protein 320)
